DHRS7B (Homo sapiens): relations recorded in curated interaction databases

DHRS7B interacts with A4GNT (BioGRID) [PMID 33961781]; ACIN1 (BioGRID) [PMID 22939629]; AIFM1 (BioGRID) [PMID 33961781]; ALPI (BioGRID) [PMID 33961781]; APP (BioGRID) [PMID 21832049]; AQP3 (BioGRID) [PMID 33961781]; ARHGAP31 (IntAct/BioGRID) [PMID 32203420]; ATP2A3 (BioGRID) [PMID 33961781]; BABAM2 (IntAct/BioGRID) [PMID 19615732]; BRCA1 (BioGRID) [PMID 34591612]; BRD1 (BioGRID) [PMID 31753913]; BRD7 (BioGRID) [PMID 30940648]; BSG (BioGRID) [PMID 34709727]; C15orf48 (BioGRID) [PMID 27499296]; CCNF (BioGRID) [PMID 36114006]; CD274 (BioGRID) [PMID 32941674]; CD70 (BioGRID) [PMID 33961781]; CDC42 (BioGRID) [PMID 31871319]; CFTR (IntAct) [PMID 26618866, 36012204]; CLEC16A (BioGRID) [PMID 36538041]; CLPP (BioGRID) [PMID 32628020]; COMMD2 (BioGRID) [PMID 35271311]; COQ9 (BioGRID) [PMID 27499296]; CUL3 (BioGRID) [PMID 35563538]; DDRGK1 (BioGRID) [PMID 32807901].
DHRS7B interacts with DPEP1 (BioGRID) [PMID 33961781]; EGFR (BioGRID) [PMID 24797263]; EGLN3 (BioGRID) [PMID 26972000]; FFAR1 (BioGRID) [PMID 33961781]; FOXA1 (BioGRID) [PMID 30572598]; GOLT1B (IntAct/BioGRID) [PMID 26496610]; GP9 (BioGRID) [PMID 33961781]; GPR182 (BioGRID) [PMID 33961781]; GPR45 (BioGRID) [PMID 33961781]; GYPB (IntAct/BioGRID) [PMID 28514442]; HECW2 (BioGRID) [PMID 24163370]; HLA-DMB (BioGRID) [PMID 33961781]; HNF4A (BIND) [PMID 14988562]; HNRNPH1 (BioGRID) [PMID 26760575]; HNRNPL (BioGRID) [PMID 28611215]; HRAS (IntAct/BioGRID) [PMID 34591612]; HSCB (IntAct/BioGRID) [PMID 28380382]; INS (BioGRID) [PMID 32457219]; ITLN1 (BioGRID) [PMID 33961781]; JUN (IntAct) [PMID 25609649]; KCNK1 (BioGRID) [PMID 33961781]; KCNK3 (IntAct) [PMID 36012204]; KIF14 (BioGRID) [PMID 31586073]; KLK5 (BioGRID) [PMID 33961781]; KLRB1 (BioGRID) [PMID 33961781].
DHRS7B interacts with KLRD1 (BioGRID) [PMID 33961781]; LAMP3 (BioGRID) [PMID 33961781]; LMBR1L (BioGRID) [PMID 31073040]; LRRC25 (BioGRID) [PMID 33961781]; LRRK2 (IntAct) [PMID 31046837]; MED19 (IntAct/HPRD) [PMID 16169070]; MFSD4A (BioGRID) [PMID 33961781]; MGARP (BioGRID) [PMID 33961781]; NAAA (BioGRID) [PMID 33961781]; NFKB1 (IntAct) [PMID 25609649]; NRP1 (BioGRID) [PMID 34709727]; PHB1 (BioGRID) [PMID 27025967]; PLEKHA4 (BioGRID) [PMID 31091453]; PRKN (BioGRID) [PMID 35256949, 35509820]; PRSS50 (BioGRID) [PMID 33961781]; RAB1B (BioGRID) [PMID 26344197]; RAB7A (BioGRID) [PMID 26344197]; RAC1 (BioGRID) [PMID 31871319]; RAC2 (BioGRID) [PMID 31871319]; RAMP3 (BioGRID) [PMID 33961781]; RECQL4 (BioGRID) [PMID 29229926]; RHOA (BioGRID) [PMID 31871319]; RHOD (BioGRID) [PMID 31871319]; RHOF (BioGRID) [PMID 31871319]; RHOJ (BioGRID) [PMID 31871319].
DHRS7B interacts with RIPK4 (IntAct/BioGRID) [PMID 26972000]; SLC1A1 (BioGRID) [PMID 33961781]; SLC22A9 (BioGRID) [PMID 33961781]; SPRTN (BioGRID) [PMID 33567341]; TCTN2 (IntAct/BioGRID) [PMID 26638075]; TCTN3 (IntAct/BioGRID) [PMID 26638075]; THTPA (BioGRID) [PMID 33961781]; TMEM184A (BioGRID) [PMID 33961781]; TMEM72 (BioGRID) [PMID 33961781]; TP53BP1 (BioGRID) [PMID 22990118]; TRIM14 (BioGRID) [PMID 29053956]; TRIM67 (BioGRID) [PMID 36215168]; VIPR1 (BioGRID) [PMID 33961781]; VSIG4 (BioGRID) [PMID 33961781]; WWP2 (BioGRID) [PMID 25071155]; ZRANB1 (BioGRID) [PMID 35944360].